Organism: Arabidopsis thaliana
Source: Gene Ontology annotations
Aspect: cellular component
Evidence codes: IBA biological aspect of ancestor

Genes annotated directly (3):
- VPS34 (vacuolar protein sorting 34): part of, IBA
- VPS15 (protein kinase family protein / WD-40 repeat family protein): part of, IBA
- ATG6 (AUTOPHAGY 6): part of, IBA

GO term: phosphatidylinositol 3-kinase complex, class III, type I
A class III phosphatidylinositol 3-kinase complex that is involved in autophagy. In budding yeast, this complex consists of Vps30p, Vps34p, Apg14p and Vps15p.
Identifier: GO:0034271
Synonyms: autophagy-specific phosphatidylinositol 3-kinase (PtdIns3K) complex
Parent terms: is a phosphatidylinositol 3-kinase complex, class III
